Organism: Homo sapiens
Source: Gene Ontology annotations
Aspect: molecular function
Evidence codes: IEA electronic annotation; IMP mutant phenotype

Genes annotated directly (3):
- ABHD5 (abhydrolase domain containing 5, lysophosphatidic acid acyltransferase): enables, IEA
- APOA5 (apolipoprotein A5): enables, IMP PMID:15178420
- FABP4 (fatty acid binding protein 4): enables, IEA

Further genes annotated to more specific terms (24):
APOC2, APOH, ARF4, ARHGAP6, ARL1, BTK, CASP3, CCL3, CCL5, CCL8, FYN, GM2A, GNB1, GNGT1, GPIHBP1, HRAS, LCK, NSMAF, PDGFRA, PDGFRB, PDPK1, PLAA, SRC, STX4

GO term: lipase activator activity
Binds to and increases the activity of a lipase, an enzyme that catalyzes of the hydrolysis of a lipid.
Identifier: GO:0060229
Parent terms: is a enzyme activator activity
Child terms with annotated genes: phospholipase activator activity (20); sphingomyelin phosphodiesterase activator activity (2); lipoprotein lipase activator activity (4)
